Gene list: EDF1
Species: Homo sapiens
Database: Enrichr library Enrichr Submissions TF-Gene Coocurrence
Set type: genes that most often occur with a transcription factor in gene lists submitted by users
Resource: http://amp.pharm.mssm.edu/Enrichr

Genes (299):
ACTB, ACTG1, ALDOA, ANXA2, ANXA5, AP2M1, AP2S1, APRT, ARPC2, ARPC3, ATP5F1A, ATP5F1B, ATP5F1C, ATP5F1D, ATP5F1E, ATP5IF1, ATP5MC1, ATP5MC3, ATP5MF, ATP5MG, ATP5MK, ATP5PB, ATP5PD, ATP5PF, ATP5PO,
ATP6V0B, ATP6V1F, B2M, BHLHE40, BSG, BTF3, C1QBP, CALR, CCT3, CCT7, CD63, CD81, CFL1, CHCHD2, CHMP2A, CLIC1, CNBP, COPE, COX4I1, COX5A, COX5B, COX6A1, COX6B1, COX6C, COX7A2,
COX7C, COX8A, COXFA4, CST3, CSTB, CTDSP2, CUTA, CYC1, DAD1, DBI, DDOST, DDR2, DDX5, DNPEP, DYNLL1, DYNLRB1, EEF1A1, EEF1B2, EEF1D, EEF1G, EEF2, EIF1, EIF3D, EIF3F, EIF3G,
EIF3I, EIF3K, EIF4A1, EIF4A2, EIF5A, ELOB, ENO1, EPRS1, FAU, FIS1, FTH1, FTL, GABARAP, GAPDH, GNAS, GPI, GPX1, GPX4, GSTP1, H2AZ1, HINT1, HMGN1, HNRNPA2B1, HNRNPAB, HNRNPK,
HSP90AA1, HSP90AB1, HSP90B1, HSPA5, HSPA8, HSPB1, HSPD1, HSPE1, ITM2B, ITM2C, LDHA, LDHB, LGALS1, MDH1, MDH2, MIF, MRPL41, MRPS12, MRPS7, MYL12A, MYL12B, MYL6, NACA, NCOA3, NDUFA1,
NDUFA11, NDUFA13, NDUFA2, NDUFA3, NDUFA8, NDUFB10, NDUFB11, NDUFB2, NDUFB7, NDUFB8, NDUFB9, NDUFS6, NDUFS8, NEDD8, NHP2, NME1, NOP10, NPM1, NUCLEOLIN, NUDC, OAZ1, P4HB, PABPC1, PARK7, PCBP1,
PEBP1, PFDN5, PFN1, PGAM1, PGK1, PHB2, PKM, POMP, PPA1, PPIA, PPIB, PPP1CA, PRDX1, PRDX2, PRDX5, PRDX6, PRNP, PSAP, PSMA4, PSMA7, PSMB1, PSMB3, PSMB4, PSMB5, PSMB6,
PSMB7, PSMC5, PSMD4, PSMD8, PSME1, PTMA, RABAC1, RACK1, RAN, ROMO1, RPL10, RPL10A, RPL11, RPL12, RPL13, RPL13A, RPL14, RPL15, RPL17, RPL18, RPL18A, RPL19, RPL21, RPL22, RPL23,
RPL23A, RPL24, RPL26, RPL27, RPL27A, RPL28, RPL29, RPL3, RPL30, RPL31, RPL32, RPL34, RPL35, RPL35A, RPL36, RPL36AL, RPL37, RPL37A, RPL38, RPL4, RPL41, RPL5, RPL6, RPL7, RPL7A,
RPL8, RPL9, RPLP0, RPLP1, RPLP2, RPS10, RPS11, RPS13, RPS14, RPS15, RPS15A, RPS16, RPS17, RPS18, RPS19, RPS2, RPS20, RPS21, RPS23, RPS24, RPS25, RPS26, RPS27, RPS27A, RPS28,
RPS29, RPS3, RPS4X, RPS5, RPS6, RPS8, RPS9, RPSA, S100A10, S100A6, SEC61B, SERF2, SF3B5, SH3BGRL3, SKP1, SLC25A3, SLC25A5, SNRPB, SNRPD2, SOD1, SRP14, SSR4, TAGLN2, TALDO1, TBCA,
TMA7, TMBIM6, TMSB10, TPI1, TPT1, TRAF3, TUBA1A, TUBA1B, TUBB, TUBB4B, UBA52, UBB, UBC, UQCR10, UQCR11, UQCRB, UQCRC1, UQCRH, UQCRQ, VIM, YBX1, YWHAB, YWHAQ, YWHAZ
